Curated Gene Ontology annotations of one organism
Evidence codes: EXP inferred from experiment; IDA direct assay

alpha,alpha-trehalose phosphorylase activity (molecular function, GO:0047656)
- treP (Alpha,alpha-trehalose phosphorylase): enables, IDA

kojibiose phosphorylase activity (molecular function, GO:0033831)
- kojP (Kojibiose phosphorylase): enables, EXP PMID:16233673

trehalose catabolic process (biological process, GO:0005993)
- treP: involved in, IDA

Organism: Thermoanaerobacter brockii
